Organism: Homo sapiens
Source: Alliance of Genome Resources disease annotations
Evidence codes: IAGP association of genotype and phenotype; IEA electronic annotation; IEP expression pattern

Associated genes (54):
- CCNG1 (cyclin G1): marker via orthology, IEA based on Ccng1 (Rno)
- CHUK (component of inhibitor of nuclear factor kappa B kinase complex): implicated via orthology, IEA based on Chuk (Rno)
- HOMER2 (homer scaffold protein 2): marker via orthology, IEA based on Homer2 (Rno)
- CEBPB (CCAAT enhancer binding protein beta): marker, IEP PMID:15687482
- SERPINE1 (serpin family E member 1): marker via orthology, IEA based on Serpine1 (Rno)
- AK1 (adenylate kinase 1): marker via orthology, IEA based on Ak1 (Rno)
- IL6 (interleukin 6): marker, IEP PMID:12919235
- CTSV (cathepsin V): marker via orthology, IEA based on Ctsl (Rno)
- GHR (growth hormone receptor): marker via orthology, IEA based on Ghr (Rno)
- FOXO4 (forkhead box O4): marker via orthology, IEA based on Foxo4 (Rno)
- BCL2 (BCL2 apoptosis regulator): marker via orthology, IEA based on Bcl2 (Rno)
- CTSL (cathepsin L): marker via orthology, IEA based on Ctsl (Rno)
- BAX (BCL2 associated X, apoptosis regulator): marker via orthology, IEA based on Bax (Rno)
- MFN2 (mitofusin 2): marker via orthology, IEA based on Mfn2 (Rno)
- CAV1 (caveolin 1): implicated, IAGP PMID:24815842
- OPA1 (OPA1 mitochondrial dynamin like GTPase): marker via orthology, IEA based on Opa1 (Rno)
- TOMM20 (translocase of outer mitochondrial membrane 20): marker via orthology, IEA based on Tomm20 (Rno)
- TFRC (transferrin receptor): marker via orthology, IEA based on Tfrc (Rno)
- TGIF1 (TGFB induced factor homeobox 1): marker via orthology, IEA based on Tgif1 (Rno)
- IGF1 (insulin like growth factor 1): marker, IEP PMID:12919235
- NR3C1 (nuclear receptor subfamily 3 group C member 1): marker via orthology, IEA based on Nr3c1 (Rno)
- SGCA (sarcoglycan alpha): marker via orthology, IEA based on Sgca (Rno)
- HSP90AB3P (heat shock protein 90 alpha family class B member 3, pseudogene): marker via orthology, IEA based on Hsp90ab1 (Rno)
- RPS6KB1 (ribosomal protein S6 kinase B1): marker via orthology, IEA based on Rps6kb1 (Rno)
- HSP90AB1 (heat shock protein 90 alpha family class B member 1): marker via orthology, IEA based on Hsp90ab1 (Rno)
- CFL1 (cofilin 1): marker via orthology, IEA based on Cfl1 (Rno)
- FBXO32 (F-box protein 32): implicated via orthology, IEA based on Fbxo32 (Rno)
- APAF1 (apoptotic peptidase activating factor 1): marker via orthology, IEA based on Apaf1 (Rno)
- IKBKB (inhibitor of nuclear factor kappa B kinase subunit beta): implicated via orthology, IEA based on Ikbkb (Rno)
- CAST (calpastatin): marker via orthology, IEA based on Cast (Rno)
- TIMM23 (translocase of inner mitochondrial membrane 23): marker via orthology, IEA based on Timm23 (Rno)
- RELB (RELB proto-oncogene, NF-kB subunit): implicated via orthology, IEA based on Relb (Rno)
- EIF2S1 (eukaryotic translation initiation factor 2 subunit alpha): marker via orthology, IEA based on Eif2s1 (Rno)
- MSTN (myostatin): marker via orthology, IEA based on Mstn (Rno)
- NFKBIA (NFKB inhibitor alpha): marker via orthology, IEA based on Nfkbia (Rno)
- FIS1 (fission, mitochondrial 1): marker via orthology, IEA based on Fis1 (Rno)
- TRIM63 (tripartite motif containing 63): marker via orthology, IEA based on Trim63 (Rno)
- ENDOG (endonuclease G): marker via orthology, IEA based on Endog (Rno)
- DMD (dystrophin): marker via orthology, IEA based on Dmd (Rno)
- COL1A2 (collagen type I alpha 2 chain): marker via orthology, IEA based on Col1a2 (Rno)
- AR (androgen receptor): implicated via orthology, IEA based on Ar (Rno)
- CRHR2 (corticotropin releasing hormone receptor 2): implicated via orthology, IEA based on Crhr2 (Rno)
- AIFM1 (apoptosis inducing factor mitochondria associated 1): marker via orthology, IEA based on Aifm1 (Rno)
- FABP4 (fatty acid binding protein 4): marker via orthology, IEA based on Fabp4 (Rno)
- PPARGC1A (PPARG coactivator 1 alpha): marker via orthology, IEA based on Ppargc1a (Rno)
- ATP5F1A (ATP synthase F1 subunit alpha): marker via orthology, IEA based on Atp5f1a (Rno)
- NEDD4 (NEDD4 E3 ubiquitin protein ligase): marker via orthology, IEA based on Nedd4 (Rno)
- HFE (homeostatic iron regulator): implicated, IAGP PMID:30657865
- HSF1 (heat shock transcription factor 1): implicated via orthology, IEA based on Hsf1 (Rno)
- MTOR (mechanistic target of rapamycin kinase): implicated via orthology, IEA based on Mtor (Rno)
- KRAS (KRas proto-oncogene, GTPase): marker via orthology, IEA based on Kras (Rno)
- MTMR4 (myotubularin related protein 4): marker via orthology, IEA based on Mtmr4 (Rno)
- EIF2B5 (eukaryotic translation initiation factor 2B subunit epsilon): implicated via orthology, IEA based on Eif2b5 (Rno)
- DAG1 (dystroglycan 1): marker via orthology, IEA based on Dag1 (Rno)

Further genes annotated to more specific terms (5):
- PIP5K1C (phosphatidylinositol-4-phosphate 5-kinase type 1 gamma)
- DYSF (dysferlin)
- ZC4H2 (zinc finger C4H2-type containing)
- ANO5 (anoctamin 5)
- SLC16A2 (solute carrier family 16 member 2)

Disease: muscular atrophy
Derangement in size and number of muscle fibers occurring with aging, reduction in blood supply, or following immobilization, prolonged weightlessness, malnutrition, and particularly in denervation.
Identifier: DOID:767
Synonyms: amyotrophia; muscle atrophies; Muscle Atrophy; muscle wasting; Muscular Atrophies; Neurogenic Muscular Atrophies
Parent terms: is a myopathy; is a Neuromuscular Manifestations; is a Atrophy
Child terms with annotated genes: Allan-Herndon-Dudley syndrome (1); lethal congenital contracture syndrome 3 (1); Wieacker-Wolff syndrome (1); Miyoshi muscular dystrophy (2)
